Organism: Mus musculus
Source: MSigDB 2026.2.Mm, Mammalian Phenotype Ontology

Members (5):
- Kit (Kit proto-oncogene receptor tyrosine kinase)
- Slc7a8 (solute carrier family 7 (cationic amino acid transporter, y+ system), member 8)
- S1pr2 (sphingosine-1-phosphate receptor 2)
- Cldn11 (claudin 11)
- Slc26a4 (solute carrier family 26, member 4)

Set: MP_ABNORMAL_STRIAL_BASAL_CELL_MORPHOLOGY
any structural anomaly of the polarized cells which are juxtaposed to fibrocytes in the underlying spiral ligament
Exact source: MP:0004365
